microRNA set: chr14 4005590 4007821
Species: Gallus gallus
Database: miEAA, miRBase Cluster precursor

microRNAs (2):
gga-mir-12224, gga-mir-2129
